Organism: Xenopus laevis
Source: Gene Ontology annotations
Aspect: biological process
Evidence codes: ISA sequence alignment

Genes annotated directly (1):
- fkbp1a.L (FKBP prolyl isomerase 1A L homeolog): acts upstream of or within, ISA PMID:11341768

GO term: negative regulation of ryanodine-sensitive calcium-release channel activity
Any process that decreases the activity of a ryanodine-sensitive calcium-release channel. The ryanodine-sensitive calcium-release channel catalyzes the transmembrane transfer of a calcium ion by a channel that opens when a ryanodine class ligand has been bound by the channel complex or one of its constituent parts.
Identifier: GO:0060315
Parent terms: is a negative regulation of release of sequestered calcium ion into cytosol; is a regulation of ryanodine-sensitive calcium-release channel activity; is a negative regulation of calcium ion transmembrane transporter activity
